Organism: Caenorhabditis elegans
Source: Gene Ontology annotations
Aspect: molecular function
Evidence codes: IBA biological aspect of ancestor

Genes annotated directly (3):
- abhd-5.1 (Abhydrolase domain-containing protein abhd-5.1): enables, IBA
- abhd-5.2 (Abhydrolase domain-containing protein abhd-5.2): enables, IBA
- lid-1 (AB hydrolase-1 domain-containing protein;Abhydrolase domain-containing protein lid-1): enables, IBA

Further genes annotated to more specific terms (3):
- acl-1 (Putative 1-acyl-sn-glycerol-3-phosphate acyltransferase acl-1)
- acl-12 (Putative 1-acyl-sn-glycerol-3-phosphate acyltransferase acl-12)
- acl-2 (1-acylglycerol-3-phosphate O-acyltransferase;Putative 1-acyl-sn-glycerol-3-phosphate acyltransferase acl-2)

GO term: lysophosphatidic acid acyltransferase activity
Catalysis of the transfer of acyl groups from an acyl-CoA to lysophosphatidic acid to form phosphatidic acid.
Identifier: GO:0042171
Synonyms: LPAAT activity
Parent terms: is a lysophospholipid acyltransferase activity
Child terms with annotated genes: 1-acylglycerol-3-phosphate O-acyltransferase activity (3)
